Gene list: thrombophlebitis
Species: Homo sapiens
Database: Harmonizome dataset HPO Gene-Disease Associations
Description: A phlebitis that results from a blood clot in the vessel. (Human Disease Ontology, DOID_3875)
Link: http://compbio.charite.de/hpoweb/showterm?id=HP:0004418
Set type: phenotype
Association: gene-phenotype associations by mapping disease genes to disease phenotypes
Measurement: association by data aggregation

Genes (39):
SH2B3, PTH1R, GDF2, PROS1, IDH2, F2, JAK2, IL23R, CTLA4, IL10, TET2, EPOR, FGG, GNAQ, CBS, SMAD4, STAT4, MPL, PRTN3, KIF11, FGB, HLA-B, PROC, AGGF1, ENG,
TLR4, FGA, PTPN22, IL12RB2, C4A, IDH1, HLA-DPB1, TP53, ACVRL1, MEFV, NOD2, CALR, THPO, HBB
